# Vesicoureteral Reflux

Organism: Homo sapiens
Source: Enrichr library GeDiPNet 2023
Set type: genes associated with a disease
Resource: http://gedipnet.bicnirrh.res.in/

Genes (140):
ACTG2, AFF4, ALMS1, ANKLE2, APC2, ARID1B, ARNT2, ARVCF, ASPM, ASXL1, ATRX, BAZ1B, BNC2, BPTF, C12orf57, CCBE1, CCNQ, CDC45, CDK5RAP2, CDK6, CDKL5, CDKN1C, CEP135, CEP152, CEP63,
CHD4, CHD7, CHRM3, CIT, CLIP2, COL18A1, COMT, COPB2, CPAP, DACT1, DDX3X, DSTYK, EBF3, EEF1A2, EFEMP2, EHMT1, ELN, EXT1, EYA1, FANCI, FARSB, FBLN5, FGFR2, FLNA, FUZ,
GATA3, GP1BB, GTF2I, GTF2IRD1, H19, H19-ICR, HAAO, HDAC8, HIRA, HNRNPU, HOXA13, HPSE2, HUWE1, IGF2, ISL1, JMJD1C, KANSL1, KAT6B, KCNQ1, KCNQ1OT1, KIF14, KMT2A, KNL1, LIMK1, LRIG2,
MAP3K7, MBTPS2, MCPH1, MED13L, MFSD2A, MLXIPL, MNX1, NCAPD3, NCAPG2, NFIA, NIPBL, NKX2-1, NRIP1, NSD1, PAX2, PAX6, PBX1, PHC1, PIGN, PIGQ, POLR3A, PPP3CA, PRKN, PSMD12, PUF60,
PYCR2, RAD21, RARB, RECQL4, RFC2, ROBO2, RREB1, SALL1, SALL4, SASS6, SDHA, SDHAF1, SDHB, SDHD, SEC24C, SEMA3E, SETD2, SETD5, SH2B1, SHANK3, SIX1, SIX5, SMC1A, SMC3, SOX17,
STIL, STRA6, TAF13, TBL2, TBX1, TNXB, TP63, TRAPPC14, TRPS1, TRRAP, UBE2A, UFD1, USP7, VANGL1, WDR62
